# MTUS2-AS2

Organism: Homo sapiens
Source: Enrichr library lncHUB lncRNA Co-Expression
Set type: genes whose expression correlates most with the named gene across public RNA-seq samples
Resource: https://amp.pharm.mssm.edu/lnchub/

Genes (100):
AFF2, AGAP9, AMPD3, ANKRD18A, ARMH1, ATG16L2, ATP6V0A2, ATP6V0A4, ATP6V0D2, ATP6V1A, ATP6V1B1, ATP6V1G3, ATP8B4, AZU1, BSND, BTBD18, C11orf21, CCNL1, CEBPE, CIMAP1D, CLEC11A, CLNK, CR1L, CSF3R, CST7,
CTSG, CTSW, DENND3, DMXL2, DUSP15, ELANE, ELF2, EREG, ERP27, ETV6, FAM186A, FAM186B, FOXI1, GP6, GPRC6A, HELB, HRH4, HS6ST3, INSYN1, IRAK3, KLK15, KRTAP5-8, LINGO3, LOC107983987, LRRC14B,
LYST, MDFIC2, MIS18BP1, MOB1B, MPHOSPH9, MPO, MS4A3, MTUS2, NFE2, NRG2, NTNG2, P2RY8, PEAK3, PGM2L1, PLCG2, PLEK, PLPPR3, PRDM9, PRKAG2, PRSS57, PVALB, PXK, RAB44, RASGRP2, RFX8,
RGS18, RILPL1, RNASE2, RNASE3, SIRPB2, SLC22A15, SLC22A16, SMIM34, SPDYE6, SPN, STAP1, SUSD1, TANGO2, TAS2R43, TBC1D1, TBC1D14, TMEM213, TMEM255A, TMEM38A, TSPOAP1, TTC7B, VSTM1, ZC3H11D, ZCCHC8, ZNF439
